Organism: Gallus gallus
Source: Gene Ontology annotations
Aspect: biological process
Evidence codes: IBA biological aspect of ancestor; IEA electronic annotation

Genes annotated directly (1):
- ADGRG6 (adhesion G protein-coupled receptor G6): involved in, IBA

Genes annotated directly: involved in, IEA (4):
- ARHGEF10 (Rho guanine nucleotide exchange factor 10)
- CNTNAP1 (contactin associated protein 1)
- MYOC (myocilin)
- SIRT2 (sirtuin 2)

Further genes annotated to more specific terms (3):
A0A8V0YVX2 MPP5 NDRG1

GO term: myelination in peripheral nervous system
The process in which neuronal axons and dendrites become coated with a segmented lipid-rich sheath (myelin) to enable faster and more energetically efficient conduction of electrical impulses. The sheath is formed by the cell membranes of Schwann cells in the peripheral nervous system. Adjacent myelin segments are separated by a non-myelinated stretch of axon called a node of Ranvier.
Identifier: GO:0022011
Synonyms: peripheral nervous system myelination
Parent terms: is a peripheral nervous system axon ensheathment; is a myelination; part of Schwann cell development
Child terms with annotated genes: peripheral nervous system myelin maintenance (2); peripheral nervous system myelin formation (1)
